C12orf44
Homo sapiens, miEAA, NPInter mature

microRNAs (2):
hsa-miR-485-3p, hsa-miR-6884-5p
